RPS12
Homo sapiens, miEAA, NPInter mature

microRNAs (12):
- hsa-miR-652-3p
- hsa-miR-382-5p
- hsa-miR-181b-3p
- hsa-miR-338-3p
- hsa-miR-331-3p
- hsa-miR-615-3p
- hsa-miR-16-1-3p
- hsa-miR-6835-3p
- hsa-miR-367-3p
- hsa-miR-1306-3p
- hsa-miR-409-5p
- hsa-miR-125b-5p
